Organism: Homo sapiens
Source: Harmonizome dataset CTD Gene-Chemical Interactions
Set type: chemical
Association: gene-chemical associations by manual literature curation
Measurement: association by literature curation

Genes (9):
PSMB5 PSMB4 STAT3 PSMB2 PSMB7 PSMB3 PSMB1 EGF PSMB6

Gene list: EGFR tyrosine kinase inhibitor 324674
Link: http://ctdbase.org/detail.go?type=chem&acc=C561722
